Gene list: diazoxide CTD 00005792
Species: Homo sapiens
Database: Enrichr library DSigDB
Set type: genes related to a drug: targets, kinase assay hits, perturbation signatures and literature links
Resource: http://tanlab.ucdenver.edu/DSigDB/DSigDBv1.0/

Genes (14):
CYP1A2, CCND1, IL6, TNF, EHMT2, CTNNB1, NFKB1, IL10, NAMPT, ABCB1, GCG, KCNJ11, CYP2D6, BCL2L1
